Disease: Leri-Weill dyschondrosteosis
Species: Mus musculus
Database: Rat Genome Database disease ontology annotations
Description: An osteochondrodysplasia characterized by abnormal shortening of the forearms and lower legs, abnormal misalignment of the wrist (Madelung deformity of the wrist), and associated short stature and has material basis in heterozygous defects in the pseudoautosomal genes SHOX or SHOXY or by deletion of the SHOX downstream regulatory domain.
Identifier: DOID:0060847
Synonyms: Leri-Weil syndrome; LWD; Léri-Weill dyschondrosteosis
Parent terms: is a osteochondrodysplasia; is a Growth Disorders
Evidence codes: IAGP association of genotype and phenotype; ISO sequence orthology

Genes annotated directly (2):
- Rhox10 (reproductive homeobox 10): ISO from CTD; ISO from OMIM; ISO from ClinVar PMID:11403039
- Shox2 (SHOX homeobox 2): IAGP from MouseDO
